regulatory ncRNA-mediated post-transcriptional gene silencing
Drosophila melanogaster, Gene Ontology annotations

A posttranscriptional gene silencing pathway in which regulatory RNAs elicit silencing of specific target genes, either by mRNA destabilization or inhibition of translation.

Identifier: GO:0035194
Synonyms: ncRNA-mediated post-transcriptional gene silencing; posttranscriptional gene silencing by RNA; RNA-dependent post-transcriptional gene silencing; RNA-mediated post-transcriptional gene silencing; RNA-mediated posttranscriptional gene silencing
Parent terms: is a post-transcriptional gene silencing; is a regulatory ncRNA-mediated gene silencing
Child terms with annotated genes: lncRNA-mediated post-transcriptional gene silencing (1); RNAi-mediated antiviral immune response (5); miRNA-mediated post-transcriptional gene silencing (144); siRNA-mediated post-transcriptional gene silencing (1); piRNA-mediated gene silencing by mRNA destabilization (12)
Aspect: biological process
Evidence codes: IBA biological aspect of ancestor; IDA direct assay; IEA electronic annotation; IMP mutant phenotype; IPI physical interaction; NAS non-traceable author statement

Genes annotated directly (26):
- Hsc70-4 (Heat shock protein 70 cognate 4): involved in, IMP PMID:16882716
- gw (gawky): involved in, NAS PMID:16815998
- Tis11 (Tis11 zinc finger protein): involved in, IMP PMID:16882716
- Rm62 (Rm62): involved in, IMP PMID:12368261
- Ars2 (Arsenic resistance protein 2): involved in, IMP PMID:19632183
- Ccdc85 (Ccdc85): involved in, IMP PMID:16882716
- Helz (Helicase with zinc finger): involved in, IBA
- pcm (pacman): involved in, IMP PMID:16177138
- blanks (blanks): involved in, IMP PMID:21300896
- ppk29 (pickpocket 29): involved in, IMP PMID:24642409
- AGO2 (Argonaute 2): involved in, IMP PMID:12368261; IMP PMID:16177138; IDA PMID:16271385; IDA PMID:16271386; 5 more
- vig (vasa intronic gene): involved in, IPI with AGO2 PMID:12368260
- Cbp80 (cap binding protein 80): involved in, IMP PMID:19632183
- Cbp20 (cap binding protein 20): involved in, IMP PMID:19632183
- AGO1 (Argonaute-1): involved in, NAS PMID:16815998; IBA; IEA
- Dcr-1 (Dicer-1): involved in, IMP PMID:15066283; IEA
- Mov10 (Mov10 RISC complex RNA helicase): involved in, IBA
- aub (aubergine): involved in, IMP PMID:15035985
- Dcr-2 (Dicer-2): involved in, IDA PMID:11201747; IMP PMID:15066283; IEA
- trsn (translin): involved in, IMP PMID:19661431
- armi (armitage): involved in, IMP PMID:15035985; IBA
- CG6701 (uncharacterized protein): involved in, IBA
- Hsc70-3 (Heat shock protein 70 cognate 3): involved in, IMP PMID:16882716
- bel (belle): involved in, IMP PMID:16531407
- heca (headcase): involved in, IMP PMID:16882716
- Gas41 (Gas41): involved in, IMP PMID:25323651

Complexes and other annotated entities (1):
- miRNA RISC complex: involved in, NAS PMID:16815998

Further genes annotated to more specific terms (155):
mir-318, mir-281-2, mir-311, mir-1006, mir-314, me31B, mir-279, mir-275, mir-1017, mir-6-2, lncRNA:CR43626, mir-137, mir-31b, mir-987, DCP1, mir-31a, mir-375, mir-983-1, mir-125, mir-2a-2, mir-965, mir-219, mir-1010, mir-ban, mir-9a,
mir-13b-2, lncRNA:CR44206, mir-995, mir-iab-4, mir-278, mir-6-1, mir-3, mir-932, mir-iab-8, asRNA:CR46194, mir-958, AGO3, lncRNA:CR46004, mir-1011, mir-287, mir-962, mir-980, mir-284, lncRNA:CR45345, mir-252, mir-969, mir-2b-2, mir-316, mir-289, mir-6-3,
mir-1, mir-79, lncRNA:CR43651, mir-988, lncRNA:CR45920, lncRNA:CR44504, DCP2, mir-124, Cdk12, mir-33, spn-E, lncRNA:CR45919, lncRNA:CR45918, CRIF, lncRNA:CR45916, mir-274, mir-8, mir-1014, twin, mir-956, Cyp40, mir-190, mir-964, mir-312, mir-2b-1,
mir-306, mir-13b-1, tej, mir-282, mir-bft, smg, mir-10404-4, lncRNA:CR31044, mir-961, mir-277, mir-2c, mir-993, mir-100, mir-308, mir-let7, mir-1003, piwi, mir-10404-3, mir-184, Taf11, mir-280, mir-313, mir-317, mir-92a, lncRNA:CR43857,
mir-2494, mir-276a, mir-288, tapas, sisRNA:1, mir-9c, mir-981, mir-13a, mir-959, mir-286, mir-11, mir-193, mir-92b, jub, mir-7, mir-960, mir-285, mir-87, mir-34, mir-929, mir-315, pasha, mir-5, krimp, mir-983-2,
mir-10404-1, mir-210, Atx2, mir-10404-5, mir-10, mir-305, mir-281-1, mir-283, mir-276b, mir-927, mir-10404-2, mir-9b, mir-4, mir-996, mir-999, Ge-1, qin, mir-14, lncRNA:let7C, mir-998, lncRNA:CR45361, mir-310, mir-2a-1, mir-307a, mir-133,
mir-263b, mir-304, mir-309, mir-1000, mir-12
